# Diffuse swelling of cerebral white matter

Organism: Homo sapiens
Source: Human Phenotype Ontology gene annotations

Genes with this phenotype in their diseases (4):
- GPRC5B (G protein-coupled receptor class C group 5 member B): Megalencephalic leukoencephalopathy with subcortical cysts (ORPHA:2478, frequent)
- AQP4 (aquaporin 4): Megalencephalic leukoencephalopathy with subcortical cysts (ORPHA:2478, frequent)
- MLC1 (modulator of VRAC current 1): Megalencephalic leukoencephalopathy with subcortical cysts (ORPHA:2478, frequent); megalencephalic leukoencephalopathy with subcortical cysts 1 (OMIM:604004)
- HEPACAM (hepatic and glial cell adhesion molecule): Megalencephalic leukoencephalopathy with subcortical cysts (ORPHA:2478, frequent); megalencephalic leukoencephalopathy with subcortical cysts 1 (OMIM:604004); megalencephalic leukoencephalopathy with subcortical cysts 2A (OMIM:613925); 1 more

Identifier: HP:0007341
Parent terms: is a Abnormal cerebral white matter morphology
